# Integrins (ITG)

Organism: Drosophila melanogaster
Source: FlyBase gene groups

Members (7):
if, ItgaPS4, ItgaPS5, Itgbn, mew, mys, scb

Identifier: FBgg0000058
Parent terms: subgroup of Transmembrane receptors (TM-R)
